Organism: Drosophila melanogaster
Source: Alliance of Genome Resources disease annotations
Evidence codes: IEA electronic annotation

Associated genes (5):
- sqd (squid): implicated via orthology, IEA based on HRP1 (Sce)
- Hrb98DE (Heterogeneous nuclear ribonucleoprotein at 98DE): implicated via orthology, IEA based on HNRNPA1 (Hsa)
- Rbp6 (RNA-binding protein 6): implicated via orthology, IEA based on HRP1 (Sce)
- msi (musashi): implicated via orthology, IEA based on HRP1 (Sce)
- Hrb87F (Heterogeneous nuclear ribonucleoprotein at 87F): implicated via orthology, IEA based on HNRNPA1 (Hsa)

Disease: inclusion body myopathy with early-onset Paget disease of bone with or without frontotemporal dementia 3
An inclusion body myopathy with Paget disease of bone and frontotemporal dementia that has material basis in heterozygous mutation in the HNRNPA1 gene on chromosome 12q13.13.
Identifier: DOID:0111386
Synonyms: IBMPFD3; inclusion body myopathy with early-onset Paget disease with or without frontotemporal dementia 3; MSP3; multisystem proteinopathy 3
Parent terms: is a autosomal dominant disease; is a inclusion body myopathy with Paget disease of bone and frontotemporal dementia
